Hydroxyprolinuria
Homo sapiens, Enrichr library DisGeNET

Set type: genes associated with a disease
Resource: https://www.disgenet.org

Genes (9):
- ALDH4A1 (aldehyde dehydrogenase 4 family member A1)
- PLOD2 (procollagen-lysine,2-oxoglutarate 5-dioxygenase 2)
- PRODH (proline dehydrogenase 1)
- SLC36A2 (solute carrier family 36 member 2)
- SLC6A19 (solute carrier family 6 member 19)
- SLC6A20 (solute carrier family 6 member 20)
- SQSTM1 (sequestosome 1)
- TNFRSF11A (TNF receptor superfamily member 11a)
- TNFRSF11B (TNF receptor superfamily member 11b)
